actin filament bundle
Aspergillus nidulans FGSC A4, Gene Ontology annotations

An assembly of actin filaments that are on the same axis but may be oriented with the same or opposite polarities and may be packed with different levels of tightness.

Identifier: GO:0032432
Parent terms: is a cellular anatomical structure; part of actin cytoskeleton
Child terms with annotated genes: contractile actin filament bundle (1); parallel actin filament bundle (1)
Aspect: cellular component
Evidence codes: IBA biological aspect of ancestor; IEA electronic annotation

Genes annotated directly (3):
- acnA: located in, IEA
- sac6 (fimbrin): is active in, IBA | located in, IEA
- ANIA_07707 (alpha-actinin, sarcomeric (f-actin cross linking protein)): is active in, IBA; IEA

Further genes annotated to more specific terms (2):
- ANIA_04917 (protein nudR)
- ANIA_05686 (tropomyosin tpmA)
